apolipoprotein receptor binding
Homo sapiens, miEAA, miRPathDB GO Molecular function mature

microRNAs (6):
hsa-miR-6763-5p hsa-miR-3175 hsa-miR-3150a-3p hsa-miR-1295b-5p hsa-miR-939-5p hsa-miR-1343-5p
